# UAUACGG

Organism: Rattus norvegicus
Source: miEAA, miRBase Seed family mature

microRNAs (1):
- rno-let-7e-3p
